CTCF_ENCODE
Homo sapiens, Enrichr library ENCODE and ChEA Consensus TFs from ChIP-X

Set type: target genes near binding peaks of a transcription factor in ChIP experiments

Genes (1790):
AAAS, AADAT, AAMDC, AANAT, AARS2, ABCA1, ABCA2, ABCA3, ABCB8, ABCC5, ABCD1, ABCD4, ABHD14A, ABHD14B, ABHD8, ABI1, ABLIM3, ABR, ABT1, ABTB2, ACADVL, ACBD4, ACCS, ACHE, ACKR3,
ACSS2, ACTB, ACTL10, ACTR1A, ACTR1B, ADAM12, ADAM17, ADAMTS16, ADAMTS17, ADAMTS7, ADAMTSL2, ADAMTSL5, ADCK5, ADCY4, ADGRB2, ADK, ADNP, ADPGK, ADPRS, ADRA1B, ADRA2A, ADRA2B, ADRM1, ADSL, ADSS1,
ADSS2, AFMID, AFTPH, AGFG1, AGO1, AGO2, AHCYL1, AHSA1, AIPL1, AJUBA, AKAP8L, ALAD, ALCAM, ALDH1A2, ALDH5A1, ALG10B, ALG5, ALKBH2, ALOXE3, ALPL, AMIGO3, ANAPC2, ANKLE1, ANKRD13B, ANKRD17,
ANKRD2, ANKRD39, ANKRD46, ANKRD52, ANKRD6, ANP32B, ANTXR1, AOC2, AP1AR, AP3M1, AP4E1, AP5S1, APBA1, APBB2, API5, APOA1, APOB, APOBEC3B, APOL2, APOO, APP, AQR, ARF5, ARHGAP26, ARHGAP42,
ARHGDIA, ARHGEF12, ARHGEF16, ARHGEF17, ARHGEF40, ARID2, ARL15, ARL2, ARL4A, ARL5C, ARL8B, ARMC12, ARMC5, ARPC3, ARRB2, ARRDC3, ARTN, ASAP2, ASB6, ASF1A, ASF1B, ASGR1, ASIC1, ASNSD1, ATAD2B,
ATF1, ATG101, ATG16L1, ATG16L2, ATL1, ATMIN, ATOSB, ATP1B3, ATP5F1D, ATP5MC2, ATP5ME, ATP6V0D1, ATP6V1A, ATP6V1D, ATP6V1G2, ATP7A, ATP8B2, ATP8B3, ATXN1, ATXN3, ATXN7L1, AURKAIP1, AVPR1A, AZIN1, B3GAT2,
B3GLCT, B4GALNT1, B4GALT4, BAIAP2L1, BAK1, BAMBI, BASP1, BATF3, BAZ2A, BBS10, BCAP31, BCL2, BCL2L1, BCL6B, BCL7C, BCR, BCS1L, BDH2, BECN1, BEND3, BEND6, BHLHE40, BIVM, BLTP2, BLVRB,
BMP1, BNIP2, BOD1L1, BOLA3, BPI, BPTF, BRPF3, BRWD3, BTBD17, BTBD18, BTC, BTG1, BYSL, C1GALT1, C1QBP, C1QC, C1QL4, C1R, C1RL, C8G, CA13, CA14, CA2, CAB39, CACNA1S,
CACNB3, CACYBP, CALB2, CALCB, CAMTA2, CAPN1, CARM1, CARMIL1, CASKIN2, CASP7, CASP8, CASTOR1, CATSPERG, CATSPERZ, CAV1, CBL, CBX4, CCBE1, CCDC110, CCDC124, CCDC142, CCDC42, CCDC59, CCDC6, CCDC71L,
CCDC73, CCDC83, CCDC85A, CCDC85B, CCDC88C, CCDC97, CCL1, CCN1, CCP110, CCPG1, CCR10, CD164, CD300LG, CD55, CD6, CDC14A, CDC34, CDC37, CDC40, CDC42BPG, CDC42EP1, CDC42EP2, CDC42EP4, CDC73, CDH24,
CDIPT, CDK13, CDK14, CDK17, CDK2AP1, CDK5RAP3, CDK9, CDKL4, CDKN2B, CDS2, CEACAM1, CEBPA, CEBPB, CEBPD, CEBPE, CELF1, CELF5, CEMIP, CEMIP2, CENPB, CENPS, CEP120, CEP162, CEP70, CEP85,
CERCAM, CFAP52, CHD1L, CHD9, CHP1, CHRM1, CHST11, CIAO1, CIAO3, CIART, CIB2, CILK1, CITED2, CIZ1, CLCN2, CLCN3, CLDN1, CLPB, CLU, CMTM3, CNEP1R1, CNIH1, CNNM2, CNNM3, CNNM4,
CNTFR, CNTNAP1, COBLL1, COG1, COG2, COIL, COL12A1, COL13A1, COL14A1, COL1A1, COL1A2, COL23A1, COL26A1, COL27A1, COL9A2, COMTD1, COPS5, COPZ1, CORIN, CORO1C, CORO2A, COX14, COX15, COX6A1, COXFA4L2,
CPEB3, CPED1, CPNE2, CPNE4, CPNE8, CPSF1, CPZ, CRB2, CRBN, CREBZF, CRELD1, CRH, CRK, CRY1, CRYZ, CSF3, CSHL1, CSK, CSMD3, CSNK2A2, CSPP1, CTCF, CTHRC1, CTSA, CTSO,
CTXN1, CUL5, CUTC, CUX1, CXCL12, CXXC1, CYB561D1, CYC1, CYP1B1, CYP46A1, DACT3, DAGLA, DALRD3, DAPK2, DCTN1, DCTPP1, DCXR, DDAH2, DDIT4, DDX18, DDX20, DDX23, DDX46, DDX47, DECR2,
DEF6, DEF8, DEK, DENND4B, DENND6B, DENR, DEPTOR, DET1, DGAT1, DHRS13, DHRS4, DHX34, DHX8, DIAPH1, DIP2B, DIPK1A, DISP3, DKK1, DLK2, DLL3, DLL4, DLX2, DLX3, DMTN, DNAAF2,
DNAH7, DNAJB2, DNAJC11, DNAJC22, DNER, DNLZ, DNM1, DNMBP, DNMT3A, DNPEP, DOK2, DOP1A, DPH1, DPH7, DPP8, DPY19L1, DPYSL5, DRC12, DRC2, DRC8, DRD1, DSEL, DTD1, DTL, DTWD2,
DTX4, DUSP1, DUSP13B, DUSP16, DUSP23, DVL1, DYNC1LI2, DYNLL1, DYRK3, EARS2, EDAR, EDN1, EEF2, EEF2K, EEIG2, EFNA4, EFNB1, EFNB2, EGR1, EGR2, EHBP1L1, EHD1, EHD2, EHD3, EID2,
EID2B, EIF1B, EIF2B4, EIF2S1, EIF2S3, EIF3F, EIF3G, EIF5B, ELAPOR1, ELF3, ELL2, ELMO3, ELN, ELOVL4, ELP6, EME2, EML3, ENC1, ENOPH1, EOGT, EP400, EPB41L4A, EPB41L4B, EPC1, EPHA4,
EPHB1, EPHB3, EPHB6, ERBB3, ERCC4, ERCC5, ERLIN2, ERMP1, ESAM, ESCO1, ESPN, ESRRA, ESS2, ESYT1, ETFDH, ETS2, EXD1, EXOG, EXOSC6, EXOSC8, EXT2, EXTL3, FADS1, FAF2, FAM133B,
FAM156A, FAM162A, FAM167B, FAM171A2, FAM199X, FAM220A, FAM234A, FAM3C, FAM50B, FAM53B, FAM89B, FASN, FBXO11, FBXO34, FBXO42, FBXO43, FBXO6, FBXO7, FBXW5, FCHO2, FCHSD2, FDXACB1, FEM1A, FERMT3, FES,
FFAR1, FGD6, FGF18, FGF19, FGF7, FGF8, FGFBP3, FHIP2A, FHOD1, FHOD3, FITM2, FJX1, FKBP10, FKBP7, FLNB, FLRT3, FLT3LG, FLVCR2, FMNL3, FMO4, FNDC5, FNDC8, FNTB, FOXA1, FOXA2,
FOXA3, FOXD2, FOXS1, FRA10AC1, FRG1, FRS3, FSTL4, FUCA1, FUT8, FXN, FXR2, FXYD3, FZD5, FZD8, GAA, GABPB2, GAD1, GADD45B, GADD45G, GALNS, GALNT10, GALNT16, GALNT4, GALT, GAREM1,
GAREM2, GAS1, GAS2L1, GASK1B, GATA3, GATAD1, GATB, GCG, GCH1, GCLC, GCLM, GDF15, GDF5, GDPD1, GEMIN4, GFI1B, GFM1, GGA1, GGT7, GHR, GINS4, GIPC3, GLI1, GLIPR1L1, GLIS2,
GLTPD2, GNAS, GNAT1, GNPDA1, GNPTAB, GOLT1A, GORASP2, GOSR1, GOT2, GPR108, GPR156, GPR160, GPR3, GPRC5B, GRIK4, GRIN2A, GRIN3B, GRK2, GRK5, GRM8, GRN, GRPR, GSE1, GUCY2EP, GYS1,
H2AC20, H2AC21, H2AC25, H2AX, H2AZ1, H2AZ2, H2BC21, H2BC26, H3-3A, H3-3B, H4C3, H6PD, HAPLN2, HAPLN3, HAS2, HAUS7, HBEGF, HBQ1, HCN3, HCRT, HCRTR1, HDAC10, HDDC3, HEBP2, HECTD1,
HES1, HGFAC, HIC1, HIF1AN, HINT3, HIPK2, HM13, HNRNPDL, HNRNPH1, HNRNPH3, HNRNPUL1, HOOK2, HOXA10, HOXB5, HOXC10, HPCA, HS1BP3, HS3ST3B1, HSD17B14, HSD17B6, HSD3B7, HTR1A, HYAL2, HYCC1, IBA57,
ICAM1, IDH1, IDUA, IFFO1, IFT38, IFT46, IGF1R, IGFBP3, IGFBP4, IGSF11, IL12B, IL27RA, IL6, IL6R, ING5, INHBE, INKA1, INO80D, INPP5E, INPP5K, INSRR, INSYN2B, INTS1, INTS14, INTS7,
IPO9, IQGAP2, IRAK2, IRF9, IRGM, IRGQ, IRS1, ISCU, ISG20L2, ISLR2, ITGA10, ITGA3, ITGA9, ITGB3, ITM2C, ITPK1, JADE2, JAG1, JAG2, JRK, JUN, KAT2B, KAT5, KATNBL1, KAZALD1,
KCNA2, KCNA7, KCNB1, KCNG3, KCNH1, KCNH4, KCNJ11, KCNJ2, KCNK13, KCNK15, KCNQ3, KCTD11, KCTD18, KCTD6, KDELR1, KDM3B, KDM7A, KHK, KIF1B, KIF26A, KIF26B, KIFAP3, KIFC2, KIRREL1, KLC2,
KLC3, KLF1, KLF16, KLHDC10, KLHDC9, KLHL22, KLK10, KPNA6, KPTN, KRTCAP2, LACTB2, LAMA5, LAMC1, LAMTOR2, LETM2, LETMD1, LGI4, LGR6, LHFPL7, LIMD1, LIMK2, LIX1, LMBRD1, LMO1, LMOD3,
LMTK2, LOC100505478, LPCAT3, LPCAT4, LPGAT1, LRCH1, LRFN2, LRIG2, LRP1, LRP10, LRP11, LRP4, LRRC3C, LRRC4C, LRRC59, LRRC71, LRRK1, LRRN3, LSM11, LSM4, LSMEM1, LTB4R2, LTBP1, LTBP2, LYL1,
LYRM9, LZIC, M6PR, MADCAM1, MAF, MAFA, MAFB, MAGIX, MAN2A1, MAN2A2, MAN2C1, MAP2K1, MAP2K7, MAP3K4, MAP3K5, MAP3K6, MAP4K5, MAP7, MAPK14, MAPK1IP1L, MAPK8IP3, MAPK9, MAPKBP1, MAPT, MARCHF5,
MARCHF7, MARCHF9, MARCKS, MARCKSL1, MARF1, MARK2, MAST1, MAT2A, MATCAP1, MATN2, MAZ, MC1R, MC3R, MC5R, MCIDAS, MDM2, MDP1, MEAF6, MEAK7, MECOM, MED11, MED13, MED20, MED23, MED4,
MEF2D, MEGF10, MEGF8, MELTF, MERTK, MESP1, MET, METTL17, METTL21A, METTL25, METTL25B, METTL2A, METTL5, MEX3B, MFSD8, MGAT5B, MICAL2, MICAL3, MIDN, MIEN1, MIF4GD, MINDY1, MINPP1, MIPEP, MIR129-1,
MIR130A, MIR141, MIR145, MIR148B, MIR17, MIR18A, MIR191, MIR19A, MIR200C, MIR2861, MIR375, MIR3960, MIR425, MIR449A, MIR449B, MIR449C, MIR484, MIR615, MIR759, MIR762, MIR92B, MIS18BP1, MITD1, MIX23, MLF2,
MLLT1, MMAA, MND1, MOB3B, MORF4L1, MORF4L2, MORN3, MPC1, MREG, MRM1, MRPL11, MRPL17, MRPL23, MRPL30, MRPL34, MRPL38, MRPL39, MRPL4, MRPS12, MRPS2, MRPS33, MRPS34, MSL3, MTDH, MTERF1,
MTF1, MTFP1, MTHFD1L, MTHFD2, MTHFS, MTMR4, MTMR6, MTMR9, MTX1, MUC1, MUS81, MYC, MYCL, MYCN, MYL12A, MYL6, MYLIP, MYLK4, MYO19, MYO1D, MYO1H, MYO7A, MYOF, MYOG, MYOM3,
MYRF, N4BP2, N4BP2L2, NAA20, NAA50, NABP2, NAE1, NAPA, NBN, NCAM2, NCEH1, NCKAP1, NCKIPSD, NCOA4, NCOR2, NDUFA6, NDUFAB1, NDUFAF3, NDUFAF4, NDUFAF6, NDUFB10, NDUFB7, NDUFV1, NECAB2, NECAP2,
NECTIN1, NECTIN2, NEDD4L, NEK1, NEK5, NEK7, NEK8, NEMF, NES, NEU1, NEURL2, NEURL3, NFATC4, NFE2L2, NFKB2, NFKBIA, NFKBIL1, NGDN, NGFR, NHEJ1, NHLRC1, NIPAL1, NIPAL3, NIPBL, NKAIN2,
NKD2, NLE1, NLRX1, NME1, NME2, NME3, NMNAT1, NMUR1, NOB1, NOC3L, NOG, NOL11, NOL7, NOL9, NOP10, NOTUM, NOXA1, NPBWR1, NPC1, NPDC1, NPFF, NPPC, NPR1, NPR2, NPR3,
NPY1R, NR1H3, NR2C1, NR4A1, NR6A1, NRARP, NRF1, NRG2, NRN1L, NRXN2, NSFL1C, NSG2, NSMCE4A, NSUN4, NT5C, NT5C1A, NTRK1, NTRK2, NUDT17, NUDT8, NUS1, NXN, NYAP1, OCRL, ODAD1,
OLFML2A, OLFML3, OMA1, OPN5, ORAI1, OTOP2, OTUD3, OVCA2, OXR1, OXTR, P3H1, P3H4, P4HA1, PABPC4, PAFAH2, PAGR1, PAIP1, PAIP2, PAK6, PARK7, PARL, PARM1, PARP3, PATZ1, PAXBP1,
PCBD2, PCBP2, PCDHA4, PCDHGA11, PCDHGB1, PCDHGB7, PCGF1, PCNA, PCNT, PCNX1, PCP4, PCSK7, PDE4A, PDE5A, PDGFRA, PDGFRL, PDK2, PDLIM7, PDRG1, PDS5A, PDS5B, PDZD9, PEAR1, PEG10, PENK,
PEX1, PEX26, PEX5, PEX7, PHAX, PHLDA1, PHLDA2, PHLDB1, PHLPP1, PIEZO1, PIGC, PIGO, PIGV, PIGW, PIGZ, PIM1, PIM2, PINK1, PINX1, PIP5K1C, PIR, PITPNC1, PITPNM1, PKN3, PKNOX2,
PLCB1, PLCB3, PLCD3, PLCL1, PLCL2, PLEC, PLEKHA3, PLEKHG2, PLEKHG4, PLK2, PLK3, PLPP6, PLRG1, PLXDC1, PLXNA2, PMPCB, PNISR, POC1B, POGLUT2, POLM, POLR1F, POLR2C, POLR2H, POLR2J, POLR3A,
POLR3E, POMK, POP7, POU2F1, POU2F2, POU2F3, PPA2, PPARD, PPDPF, PPFIBP2, PPIF, PPM1D, PPM1F, PPM1G, PPM1J, PPOX, PPP1CB, PPP1R3B, PPP1R9B, PPP2CB, PPP2R2A, PPP3R1, PPP4R2, PPP5C, PPP6R2,
PPRC1, PPY, PRDM1, PREP, PRIM2, PRKAA1, PRKAB1, PRKAG1, PRKCE, PRMT1, PRMT3, PRND, PRPF18, PRPF40A, PRPF40B, PRPH, PRR14, PRRC2C, PRSS48, PRSS56, PRUNE1, PSMB4, PSMC3IP, PSMC4, PSMD1,
PSMD11, PSMD3, PSMD6, PSMG2, PSORS1C2, PSTK, PTGR1, PTMA, PTMS, PTP4A2, PTPN6, PTPN9, PTPRE, PTPRF, PTPRU, PXN, PXYLP1, PYM1, QSER1, QTRT1, R3HCC1, RAB12, RAB13, RAB27A, RAB2B,
RAB3IP, RABAC1, RABGGTA, RAC3, RAD51D, RADIL, RAI1, RALGAPB, RALGDS, RAMP1, RAPGEF3, RARS1, RASD1, RASGEF1C, RASGRP1, RASGRP2, RASIP1, RASL11A, RASSF5, RBBP5, RBM15B, RBM17, RBM19, RBM45, RBM48,
RBM4B, RBPJL, RCAN2, RCOR1, RCOR2, RCOR3, RELT, REPS1, RERG, REV1, REXO1, RFFL, RGCC, RGL2, RGMA, RGS10, RGS9, RHOC, RHOF, RHOG, RHOQ, RHOT1, RHOT2, RHOV, RILP,
RIN1, RINT1, RIPOR3, RND2, RND3, RNF126, RNF139, RNF141, RNF150, RNF207, RNF214, RNF215, RNF216, RNF39, RNF43, ROBO3, ROM1, ROR1, RP9, RPGR, RPIA, RPL10A, RPL11, RPL18A, RPL26,
RPL27, RPL32, RPL36, RPL36A, RPL38, RPL5, RPLP0, RPP14, RPP25L, RPP30, RPRM, RPS14, RPS15, RPS19, RPS20, RPS26, RPS29, RPS3A, RPS4X, RRAGA, RRAGB, RRBP1, RRP1, RRP9, RRS1,
RSAD1, RSF1, RSPH6A, RTN4, RTN4R, RTN4RL1, RUFY2, RUFY4, RUSC2, RUVBL2, RWDD3, RXFP3, S100A1, SAA3P, SAAL1, SACK1D, SAMD1, SAMD10, SAMD4B, SAMD5, SARS2, SAT1, SBF1, SCAF11, SCAF8,
SCAI, SCAND1, SCAP, SCARA5, SCARNA2, SCGB1C1, SCN3A, SCN5A, SCN8A, SCNN1G, SCO2, SCRN2, SDC1, SDF2L1, SDK1, SEC14L1, SEC24B, SEC31B, SECISBP2, SELENOM, SELL, SEMA3G, SEMA4C, SEMA5A, SEMA5B,
SEMA6A, SENP3, SEPTIN7, SERF2, SERTAD1, SETBP1, SETD2, SF3A3, SFN, SFR1, SGCE, SGMS1, SGPL1, SH3GL1, SH3GLB1, SH3GLB2, SH3KBP1, SH3RF3, SHROOM1, SIK2, SIRT4, SIX5, SLC12A9, SLC16A14, SLC1A4,
SLC22A23, SLC25A1, SLC25A22, SLC25A23, SLC25A37, SLC25A38, SLC25A45, SLC25A5, SLC26A2, SLC26A6, SLC27A4, SLC29A3, SLC2A13, SLC2A4, SLC30A1, SLC30A5, SLC33A2, SLC35B1, SLC35B2, SLC35E4, SLC36A1, SLC39A13, SLC39A8, SLC43A2, SLC48A1,
SLC4A8, SLC4A9, SLC5A5, SLC60A2, SLC61A1, SLC6A4, SLC6A6, SLC6A8, SLC7A6, SLC7A7, SLC9A1, SLC9A4, SLCO3A1, SLIT3, SLITRK5, SMAGP, SMARCC2, SMARCD1, SMIM12, SMIM13, SMIM5, SMIM8, SMNDC1, SMPD4, SMPDL3A,
SNAI1, SNAI3, SNAPC5, SNHG11, SNHG7, SNORA17A, SNORA17B, SNORA24, SNORA7A, SNORD1C, SNRPD1, SNRPE, SNX15, SNX17, SNX18, SNX19, SNX33, SOCS1, SOCS2, SOCS3, SORCS2, SORL1, SORT1, SOST, SP1,
SPAG1, SPATA20, SPATA2L, SPEF2, SPHK1, SPNS1, SPOCK1, SPP1, SPR, SPRED1, SPRYD4, SPRYD7, SPSB2, SPTB, SRCIN1, SRD5A3, SRF, SRGAP1, SRP9, SRRM4, SRXN1, SSBP1, SSH2, SSNA1, ST3GAL5,
ST8SIA1, STAG1, STAG2, STAM2, STARD10, STAT6, STAU2, STEAP1, STIM1, STK32B, STK4, STOML1, STPG1, STRA13, STX16, STX3, STXBP3, SUDS3, SUFU, SULF2, SUOX, SVIL, SYMPK, SYNJ2, SYNM,
SYS1, SYT12, SYT8, TAB1, TAF10, TAF15, TAF1C, TAFA2, TAFA3, TAGLN, TAMM41, TANGO6, TAS1R1, TBC1D14, TBC1D21, TBC1D4, TBC1D8, TBC1D9B, TBX6, TCAM1P, TCEA2, TCERG1, TCF7L1, TCHP, TCP11,
TCTN3, TEKT4, TELO2, TENT5A, TESK1, TEX261, TEX264, TFAP4, TFEB, TGFA, TGFB1, TGFB3, TGM2, THAP11, THAP2, THBD, THBS1, THBS3, THEM6, THRB, THUMPD1, TIGD2, TIMCC, TIMM22, TINF2,
TIPARP, TIPE2, TK1, TLCD1, TLE3, TLR3, TLR6, TM7SF2, TMCC2, TMEM102, TMEM106C, TMEM121, TMEM127, TMEM134, TMEM141, TMEM158, TMEM167B, TMEM170A, TMEM179B, TMEM201, TMEM260, TMEM44, TMEM51, TMEM65, TMEM74B,
TMEM82, TMEM92, TMEM95, TMOD4, TMPO, TMPRSS9, TMTC2, TNFAIP3, TNFRSF21, TNNI2, TNNT3, TNR, TOMM20L, TOMM22, TOMM40L, TOMM6, TONSL, TOR1AIP1, TOR2A, TOX4, TP53, TP53BP2, TP53I11, TPD52L1, TPD52L2,
TPGS1, TPH2, TPR, TPT1, TRAF6, TRAM1, TRAM2, TRAPPC2L, TRAPPC3, TRAPPC5, TREX1, TRIB1, TRIB2, TRIM14, TRIM46, TRIM47, TRIM65, TRIM8, TRIO, TRIP10, TRPC3, TRPC4AP, TRPV2, TRRAP, TSC22D2,
TSC22D3, TSEN54, TSFM, TSHR, TSLIG3C, TSPOAP1, TTC19, TTC21B, TTC33, TTC5, TTC9B, TTLL1, TTLL4, TTPAL, TUBB2A, TUFM, TXNDC9, TYRO3, TYSND1, TYW3, U2AF2, UBE2E3, UBE2L6, UBE2Q1, UBE3D,
UBFD1, UBQLN4, UBR7, UCHL3, UCKL1, ULK3, UNC13D, UNC45A, UNC5CL, UPK2, UQCC2, UQCRC1, USB1, USF2, USH1G, USP15, USP2, USP22, USP27X, USP42, USP47, UTP25, UTP3, UTP6, VAV2,
VEGFA, VEZT, VIPAS39, VKORC1, VMO1, VPS18, VPS26A, VPS36, VPS37D, VPS4A, VSTM2L, VTA1, WARS1, WASF1, WBP2, WDR18, WDR25, WDR38, WDR41, WDR70, WDR89, WFDC9, WIPF2, WNK1, WNT1,
WNT11, WNT2B, WNT7A, WNT7B, WNT9A, WRNIP1, WSCD1, WWOX, XTBD1, XXYLT1, XYLB, YARS2, YDJC, YJU2, YKT6, YLPM1, YTHDF2, YWHAG, ZAR1L, ZBTB33, ZBTB34, ZBTB39, ZBTB45, ZBTB7B, ZC3H10,
ZC3H12C, ZC3H7A, ZCCHC4, ZCCHC9, ZDHHC18, ZFC3H1, ZFP64, ZFP91, ZFTRAF1, ZHX2, ZMYM2, ZMYM3, ZMYND10, ZNF142, ZNF212, ZNF219, ZNF25, ZNF250, ZNF251, ZNF280B, ZNF282, ZNF3, ZNF319, ZNF341, ZNF354A,
ZNF398, ZNF593, ZNF638, ZNF639, ZNF706, ZNF746, ZNF777, ZNF786, ZNF821, ZNHIT2, ZNRF1, ZPBP, ZSWIM7, ZYX, ZZZ3
